Organism: Homo sapiens
Source: miEAA, NPInter mature

microRNAs (90):
- hsa-miR-103a-2-5p
- hsa-miR-105-3p
- hsa-miR-107
- hsa-miR-1206
- hsa-miR-1228-3p
- hsa-miR-1229-3p
- hsa-miR-1278
- hsa-miR-1279
- hsa-miR-141-3p
- hsa-miR-144-3p
- hsa-miR-149-3p
- hsa-miR-151a-3p
- hsa-miR-153-3p
- hsa-miR-154-3p
- hsa-miR-15b-3p
- hsa-miR-16-2-3p
- hsa-miR-1915-3p
- hsa-miR-195-3p
- hsa-miR-197-3p
- hsa-miR-199a-3p
- hsa-miR-199b-3p
- hsa-miR-200a-3p
- hsa-miR-200c-3p
- hsa-miR-205-3p
- hsa-miR-2054
- hsa-miR-222-3p
- hsa-miR-30a-3p
- hsa-miR-30d-3p
- hsa-miR-30e-3p
- hsa-miR-3129-5p
- hsa-miR-3133
- hsa-miR-3148
- hsa-miR-3171
- hsa-miR-32-3p
- hsa-miR-329-3p
- hsa-miR-335-3p
- hsa-miR-338-3p
- hsa-miR-33a-3p
- hsa-miR-33b-3p
- hsa-miR-342-3p
- hsa-miR-345-5p
- hsa-miR-362-3p
- hsa-miR-373-3p
- hsa-miR-376a-3p
- hsa-miR-376b-3p
- hsa-miR-376c-3p
- hsa-miR-377-3p
- hsa-miR-379-3p
- hsa-miR-380-3p
- hsa-miR-382-3p
- hsa-miR-411-3p
- hsa-miR-424-3p
- hsa-miR-4257
- hsa-miR-4263
- hsa-miR-4272
- hsa-miR-4318
- hsa-miR-4327
- hsa-miR-448
- hsa-miR-485-3p
- hsa-miR-487a-3p
- hsa-miR-495-3p
- hsa-miR-502-3p
- hsa-miR-513a-3p
- hsa-miR-516a-3p
- hsa-miR-516b-3p
- hsa-miR-520d-3p
- hsa-miR-524-3p
- hsa-miR-548a-3p
- hsa-miR-548d-3p
- hsa-miR-548e-3p
- hsa-miR-548f-3p
- hsa-miR-548k
- hsa-miR-548s
- hsa-miR-548x-3p
- hsa-miR-550a-3p
- hsa-miR-568
- hsa-miR-576-3p
- hsa-miR-586
- hsa-miR-616-3p
- hsa-miR-628-3p
- hsa-miR-647
- hsa-miR-649
- hsa-miR-655-3p
- hsa-miR-664a-3p
- hsa-miR-6893-3p
- hsa-miR-767-3p
- hsa-miR-875-3p
- hsa-miR-888-3p
- hsa-miR-892a
- hsa-miR-936

microRNA set: SYT4
